SPAG5-AS1 (SPAG5 antisense RNA 1)
Homo sapiens, LncTarD

Positively regulated targets (2):
- SPAG5 (sperm associated antigen 5): Kidney disease, apoptosis process(+);cell autophagy(-); PMID 31957155
- YY1 (YY1 transcription factor): Kidney disease, ceRNA(miR-769-5p), apoptosis process(+);cell autophagy(-); PMID 31957155
